microRNA set: Arhgef3
Species: Mus musculus
Database: miEAA, miRTarBase mature

microRNAs (3):
- mmu-miR-434-3p
- mmu-miR-5101
- mmu-miR-2183
